Organism: Homo sapiens
Source: Harmonizome dataset GeneRIF Biological Term Annotations
Set type: biological term
Association: gene-biological term associations from literature-supported statements describing functions of genes
Measurement: association by literature curation

Genes (30):
ALOX15, APCS, APOA1, APOA2, APOA4, APOC3, ATP1B1, BMP2, CACNA1C, CES1, CES2, CORO1B, EPO, F8, GAA, HLA-A, ICAM1, IL1RN, KCNH2, LASP1, LPL, NGF, NOS2, PLTP, RPS6,
SLC22A4, SLC22A5, SOD1, TRPV1, VEGFA

Gene list: rabbits
